Organism: Drosophila melanogaster
Source: Alliance of Genome Resources curated wild-type expression

Genes expressed here (4):
- Obp19a (Odorant-binding protein 19a): (adult stage, RNA in situ) PMID:27845621
- Obp28a (Odorant-binding protein 28a): (adult stage, RNA in situ) PMID:27845621
- Or49a (Odorant receptor 49a): (adult stage, in situ reporter) PMID:27845621; (adult stage, in situ reporter) PMID:16139208
- Or67a (Odorant receptor 67a): (adult stage, in situ reporter) PMID:16139208; (adult stage, in situ reporter)

Structure: antennal basiconic sensillum ab10
Small antennal basiconic sensillum innervated by the dendrites of two olfactory receptor neurons, expressing Or49a and Or67a (Couto et al., 2005; Grabe et al., 2016). There are more of these sensilla in females than males (Grabe et al., 2016; Benton et al., 2025).
Identifier: FBbt:00067019
Synonyms: Ab10
Parent terms: is a small basiconic sensillum of antennal segment 3
